Terguride
Homo sapiens, Enrichr library MAGMA Drugs and Diseases

Set type: genes mapped to variants associated with a trait
Resource: https://github.com/nybell/drugsets/tree/main/DATA/GENESETS

Genes (13):
- ADRA1A (adrenoceptor alpha 1A)
- ADRA2A (adrenoceptor alpha 2A)
- ADRA2B (adrenoceptor alpha 2B)
- ADRA2C (adrenoceptor alpha 2C)
- DRD2 (dopamine receptor D2)
- DRD3 (dopamine receptor D3)
- DRD4 (dopamine receptor D4)
- HTR1A (5-hydroxytryptamine receptor 1A)
- HTR1B (5-hydroxytryptamine receptor 1B)
- HTR1D (5-hydroxytryptamine receptor 1D)
- HTR2A (5-hydroxytryptamine receptor 2A)
- HTR2B (5-hydroxytryptamine receptor 2B)
- HTR2C (5-hydroxytryptamine receptor 2C)
